# primary pigmented nodular adrenocortical disease 4

Organism: Homo sapiens
Source: Rat Genome Database disease ontology annotations
Evidence codes: IAGP association of genotype and phenotype

A primary pigmented nodular adrenocortical disease that has material basis in duplication on chromosome 19p13 that includes the PRKACA gene.

Genes annotated directly (1):
- PRKACA (protein kinase cAMP-activated catalytic subunit alpha): IAGP from ClinVar; IAGP from OMIM; IAGP from ClinVar PMID:24571724

Identifier: DOID:0070549
Synonyms: adrenal Cushing syndrome, due to PPNAD4; chromosome 19p13 duplication syndrome; PPNAD4
Parent terms: is a autosomal dominant disease; is a primary pigmented nodular adrenocortical disease
